Organism: Homo sapiens
Source: MSigDB 2026.2.Hs, Reactome pathways

Members (21):
ACTA2 ALDH1A1 ALDH1A3 AREG CD44 CDH1 CDH3 CNN1 EGF EGFR EPCAM ERBB2 ITGA6 ITGB1 KRT14 KRT5 MME MYH11 TGFA TP63 VIM

Set: REACTOME_DEVELOPMENTAL_LINEAGE_OF_MAMMARY_GLAND_MYOEPITHELIAL_CELLS
Developmental Lineage of Mammary Gland Myoepithelial Cells
Exact source: R-HSA-9927432
